Gene list: CKAP2
Species: Homo sapiens
Database: Harmonizome dataset Pathway Commons Protein-Protein Interactions
Description: cytoskeleton associated protein 2. This gene encodes a cytoskeleton-associated protein that stabalizes microtubules and plays a role in the regulation of cell division. The encoded protein is itself regulated through phosphorylation at multiple serine and threonine residues. There is a pseudogene of this gene on chromosome 14. Alternative splicing results in multiple transcript variations. [provided by RefSeq, Nov 2013] (NCBI Entrez Gene Database, 26586)
Link: http://www.ncbi.nlm.nih.gov/gene/26586
Set type: interacting protein
Association: protein-protein associations from low-throughput or high-throughput protein-protein interaction data
Measurement: association by data aggregation

Genes (39):
- CACNA2D2 (calcium voltage-gated channel auxiliary subunit alpha2delta 2)
- UNC79 (unc-79 subunit of NALCN channel complex)
- CHMP4C (charged multivesicular body protein 4C)
- TIAM1 (TIAM Rac1 associated GEF 1)
- CLU (clusterin)
- GDF10 (growth differentiation factor 10)
- QTRT2 (queuine tRNA-ribosyltransferase accessory subunit 2)
- FGA (fibrinogen alpha chain)
- FZR1 (fizzy and cell division cycle 20 related 1)
- TBC1D19 (TBC1 domain family member 19)
- MTREX (Mtr4 exosome RNA helicase)
- GTPBP3 (GTP binding protein 3, mitochondrial)
- SERPIND1 (serpin family D member 1)
- KRT10 (keratin 10)
- TGM4 (transglutaminase 4)
- APOA1 (apolipoprotein A1)
- APOC1 (apolipoprotein C1)
- CTR9 (CTR9 component of Paf1/RNA polymerase II complex)
- AURKB (aurora kinase B)
- FN1 (fibronectin 1)
- IGHA1 (immunoglobulin heavy constant alpha 1)
- TTR (transthyretin)
- ALB (albumin)
- KRT14 (keratin 14)
- KRT9 (keratin 9)
- LRRK1 (leucine rich repeat kinase 1)
- CDK1 (cyclin dependent kinase 1)
- PRSS3 (serine protease 3)
- PARD3 (par-3 family cell polarity regulator)
- TF (transferrin)
- PLG (plasminogen)
- IGLC1 (immunoglobulin lambda constant 1)
- KRT1 (keratin 1)
- YWHAG (tyrosine 3-monooxygenase/tryptophan 5-monooxygenase activation protein gamma)
- PNMA1 (PNMA family member 1)
- SPEF2 (sperm flagellar and cilia associated 2)
- UBE2C (ubiquitin conjugating enzyme E2 C)
- UBC (ubiquitin C)
- SERTAD3 (SERTA domain containing 3)
